Organism: Homo sapiens
Source: Enrichr library Jensen DISEASES
Set type: genes associated with a disease
Resource: http://diseases.jensenlab.org/

Genes (13):
ACADSB, PAK5, MLYCD, ACADM, ACADL, HMGCL, HERC5, MMD, ACADVL, ASL, KPTN, ACAD8, SLC25A13

Set: Isovaleric acidemia
